# L-glutamate uniporter activity

Organism: Bos taurus
Source: Gene Ontology annotations
Aspect: molecular function
Evidence codes: IEA electronic annotation; ISS sequence or structural similarity

Catalysis of the active transport of a L-glutamate across a membrane by a mechanism involving conformational change, where energy for active transport is derived from membrane potential if the solute is charged.

Genes annotated directly (2):
- SLC17A6 (solute carrier family 17 member 6): enables, ISS; IEA
- SLC17A7 (solute carrier family 17 member 7): enables, ISS; IEA

Identifier: GO:0140788
Parent terms: is a L-glutamate transmembrane transporter activity; is a membrane potential driven uniporter activity
